# inorganic anion transmembrane transporter activity (GO:0015103)

Organism: Caenorhabditis elegans
Source: WormEnrichr library Coexpression Predicted GO Molecular Function 2018
Set type: genes predicted for the term from their co-expression with genes already linked to it

Genes (119):
aat-5 abts-3 ace-2 avr-14 avr-15 B0303.11 bar-1 best-24 C01C4.3 C09D4.1 cal-4 camt-1 ccch-1 cest-26 ckk-1 ckr-2 clip-1 cpna-5 dlk-1 dop-1 dop-2 dop-3 dop-5 egl-15 egl-19
exp-2 F10E7.9 F21D12.3 F22E12.1 fbxl-1 flp-11 flp-18 flp-9 gar-2 gbb-1 gbb-2 gem-1 glna-2 gpa-3 gpa-7 gpcp-1 hif-1 inx-1 jnk-1 jun-1 kcc-2 kcnl-1 kcnl-2 kin-2 kin-29
klp-4 klu-2 kvs-3 kvs-5 lgc-39 lgc-50 lin-18 marc-5 mca-2 mdl-1 mef-2 mgl-2 mgl-3 mrp-1 nac-3 ncx-4 nkb-3 npr-28 pde-1 pde-4 pdfr-1 pef-1 pept-3 pgp-10 pitp-1
plc-1 prk-1 ptl-1 R07E3.1 saeg-1 sbt-1 seb-3 sem-4 shk-1 shl-1 slc-36.5 slo-2 sma-10 snt-4 snt-5 sod-4 swt-1 tat-2 tax-6 tig-2 tom-1 tpa-1 tps-1 trak-1 trk-1
twk-17 twk-7 twk-8 unc-103 unc-13 unc-14 unc-2 unc-36 unc-43 unc-49 unc-58 unc-7 unc-80 unc-82 unc-9 vha-5 vhp-1 Y70G10A.3 zyx-1
